Organism: Homo sapiens
Source: Enrichr library Rummagene signatures
Set type: gene sets mined from supplementary tables of open-access papers
Resource: https://rummagene.com/

Labelled down (23):
RPL34, HSPB1, RPS3, RPL18, EIF5AL1, RPL18A, RPL19, RPL29, RPS11, RPS12, MAST2, RPL31, RPS2, RPL23A, RPS27, EIF3F, EIF5A, RPL13, RPL38, RPL30, KRT7, RPS19, RPL27A

Gene list: PMC7471622-mmc5.xlsx-down With Age Toddler adult-Unnamed 4
Study: PMC7471622
